Organism: Danio rerio
Source: FishEnrichr library GO Biological Process 2018
Set type: genes annotated to a Gene Ontology biological process

Genes (13):
adgrg6, arhgap18, cemip2, dll4, egfl6, iars1, itgb1a, prkcz, ptger3, reck, sars1, sox11b, tars1

Gene set: regulation of sprouting angiogenesis (GO:1903670)
